Ras signaling pathway
Homo sapiens, miEAA, miRPathDB KEGG mature

microRNAs (81):
hsa-miR-146b-5p, hsa-miR-488-5p, hsa-miR-2054, hsa-miR-196b-3p, hsa-miR-221-3p, hsa-miR-4799-5p, hsa-miR-101-3p, hsa-miR-429, hsa-miR-518f-3p, hsa-miR-1268b, hsa-miR-133b, hsa-miR-424-5p, hsa-miR-203a-5p, hsa-miR-19a-3p, hsa-miR-363-5p, hsa-miR-6870-3p, hsa-miR-520a-5p, hsa-miR-34a-5p, hsa-miR-7-5p, hsa-miR-499a-5p, hsa-miR-525-5p, hsa-miR-124-3p, hsa-miR-140-5p, hsa-miR-497-5p, hsa-miR-206,
hsa-miR-29b-3p, hsa-miR-23b-3p, hsa-miR-422a, hsa-miR-6722-3p, hsa-miR-199a-3p, hsa-miR-133a-3p, hsa-miR-139-5p, hsa-miR-1-3p, hsa-miR-4520-3p, hsa-miR-125b-5p, hsa-miR-203a-3p, hsa-miR-4718, hsa-miR-29c-3p, hsa-miR-199a-5p, hsa-miR-503-5p, hsa-miR-585-3p, hsa-miR-143-3p, hsa-miR-27a-3p, hsa-miR-126-3p, hsa-miR-2278, hsa-miR-27b-3p, hsa-miR-4643, hsa-miR-184, hsa-miR-195-5p, hsa-miR-132-3p,
hsa-miR-582-5p, hsa-miR-224-5p, hsa-miR-490-5p, hsa-miR-483-3p, hsa-miR-5572, hsa-miR-125a-5p, hsa-miR-708-3p, hsa-miR-296-5p, hsa-miR-365a-3p, hsa-miR-518b, hsa-miR-152-3p, hsa-miR-4520-2-3p, hsa-miR-887-3p, hsa-miR-29a-3p, hsa-miR-451a, hsa-miR-6802-5p, hsa-miR-1268a, hsa-miR-1909-3p, hsa-miR-16-1-3p, hsa-miR-6770-3p, hsa-miR-6745, hsa-miR-6816-3p, hsa-miR-433-3p, hsa-miR-196b-5p, hsa-miR-200c-3p,
hsa-miR-145-5p, hsa-miR-8053, hsa-miR-7109-3p, hsa-miR-185-5p, hsa-miR-200b-3p, hsa-miR-378a-3p
